Set: Abnormal Retina Horizontal Cell Morphology MP:0006068
Species: Mus musculus
Database: Enrichr library MGI Mammalian Phenotype Level 4 2024
Set type: genes associated with a phenotype
Resource: http://www.informatics.jax.org/

Genes (15):
- C3ar1 (complement component 3a receptor 1)
- Gnat2 (G protein subunit alpha transducin 2)
- Gja10 (gap junction protein, alpha 10)
- Cacna1f (calcium channel, voltage-dependent, alpha 1F subunit)
- C3 (complement component 3)
- Erc2 (ELKS/RAB6-interacting/CAST family member 2)
- Syne2 (spectrin repeat containing, nuclear envelope 2)
- Amigo1 (adhesion molecule with Ig like domain 1)
- Megf11 (multiple EGF-like-domains 11)
- Mef2d (myocyte enhancer factor 2D)
- Eml1 (echinoderm microtubule associated protein like 1)
- Crx (cone-rod homeobox)
- Cngb1 (cyclic nucleotide gated channel beta 1)
- Megf10 (multiple EGF-like-domains 10)
- Otx2 (orthodenticle homeobox 2)
